Organism: Homo sapiens
Source: miEAA, GO Annotations indirect mature

microRNAs (76):
hsa-let-7a-5p, hsa-let-7b-5p, hsa-miR-103a-3p, hsa-miR-1262, hsa-miR-1277-5p, hsa-miR-1304-3p, hsa-miR-140-3p, hsa-miR-16-5p, hsa-miR-190a-3p, hsa-miR-192-3p, hsa-miR-192-5p, hsa-miR-204-5p, hsa-miR-214-5p, hsa-miR-215-5p, hsa-miR-221-3p, hsa-miR-24-3p, hsa-miR-26b-5p, hsa-miR-30d-5p, hsa-miR-3178, hsa-miR-320a-3p, hsa-miR-33a-3p, hsa-miR-3662, hsa-miR-3665, hsa-miR-3689d, hsa-miR-369-3p,
hsa-miR-3714, hsa-miR-374a-5p, hsa-miR-374b-5p, hsa-miR-410-3p, hsa-miR-4284, hsa-miR-4297, hsa-miR-451b, hsa-miR-4668-3p, hsa-miR-4695-3p, hsa-miR-4701-3p, hsa-miR-4727-5p, hsa-miR-4772-3p, hsa-miR-4775, hsa-miR-4776-3p, hsa-miR-4782-3p, hsa-miR-4789-3p, hsa-miR-489-3p, hsa-miR-5001-3p, hsa-miR-5011-5p, hsa-miR-511-3p, hsa-miR-5187-3p, hsa-miR-5189-3p, hsa-miR-548an, hsa-miR-5581-5p, hsa-miR-5692b,
hsa-miR-5692c, hsa-miR-590-3p, hsa-miR-635, hsa-miR-6499-5p, hsa-miR-6511b-5p, hsa-miR-6514-3p, hsa-miR-656-3p, hsa-miR-657, hsa-miR-6736-3p, hsa-miR-6736-5p, hsa-miR-6738-3p, hsa-miR-6741-5p, hsa-miR-6774-5p, hsa-miR-6787-3p, hsa-miR-6811-3p, hsa-miR-6811-5p, hsa-miR-6817-3p, hsa-miR-6847-3p, hsa-miR-6873-3p, hsa-miR-6890-3p, hsa-miR-6895-3p, hsa-miR-7110-3p, hsa-miR-7151-5p, hsa-miR-7977, hsa-miR-8068,
hsa-miR-891b

microRNA set: negative regulation of ER-associated ubiquitin-dependent protein catabolic process (GO:1903070)
